Disease: nuclear type mitochondrial complex I deficiency 7
Species: Rattus norvegicus
Database: Alliance of Genome Resources disease annotations
Description: A nuclear type mitochondrial complex I deficiency that has material basis in homozygous or compound heterozygous mutation in the NDUFV2 gene on chromosome 18p11.22.
Identifier: DOID:0112092
Synonyms: MC1DN7; NDUFV2-RELATED CONDITION
Parent terms: is a autosomal recessive disease; is a nuclear type mitochondrial complex I deficiency
Evidence codes: IEA electronic annotation

Associated genes (1):
- Ndufv2 (NADH:ubiquinone oxidoreductase core subunit V2): implicated via orthology, IEA based on NDUFV2 (Hsa)
